abnormal hepatoblast morphology
Mus musculus, Mouse Genome Informatics, Mammalian Phenotype annotations of single-gene genotypes

any structural anomaly of the bi-potent cell that retains the ability to divide and proliferate throughout life to provide progenitor cells that can differentiate into hepatocytes and cholangiocytes

Identifier: MP:0012240
Parent terms: is a abnormal hepatobiliary system development
Child terms with annotated genes: abnormal hepatoblast differentiation (2); decreased hepatoblast number (2)

Genes whose perturbation gives this phenotype (2):
- Dph1 (diphthamide biosynthesis 1): Dph1<tm2Bhr>/Dph1<tm2Bhr> PMID:14744934
- Foxm1 (forkhead box M1): Foxm1<tm1.1Rhc>/Foxm1<tm1.1Rhc> PMID:15531365

Further genes annotated to more specific terms (3):
- Brd1 (bromodomain containing 1)
- Cdk5rap3 (CDK5 regulatory subunit associated protein 3)
- Onecut1 (one cut domain, family member 1)
